Organism: Homo sapiens
Source: Harmonizome dataset DGIdb Drug Targets 2026
Set type: drug
Association: protein-drug associations by data aggregation and curation
Measurement: association by data aggregation

Genes (39):
- PRB2 (proline rich protein BstNI subfamily 2)
- PSMD2 (proteasome 26S subunit ubiquitin receptor, non-ATPase 2)
- PSMD1 (proteasome 26S subunit, non-ATPase 1)
- PSMC2 (proteasome 26S subunit, ATPase 2)
- PSMB1 (proteasome 20S subunit beta 1)
- PSMB2 (proteasome 20S subunit beta 2)
- PSMB5 (proteasome 20S subunit beta 5)
- PSMC4 (proteasome 26S subunit, ATPase 4)
- PSMC6 (proteasome 26S subunit, ATPase 6)
- PSMD3 (proteasome 26S subunit, non-ATPase 3)
- SEM1 (SEM1 26S proteasome subunit)
- ADRM1 (ADRM1 26S proteasome ubiquitin receptor)
- PSMC1 (proteasome 26S subunit, ATPase 1)
- PSMC5 (proteasome 26S subunit, ATPase 5)
- PSMC3 (proteasome 26S subunit, ATPase 3)
- PSMD6 (proteasome 26S subunit, non-ATPase 6)
- PSMD13 (proteasome 26S subunit, non-ATPase 13)
- PSMD8 (proteasome 26S subunit, non-ATPase 8)
- PSMD12 (proteasome 26S subunit, non-ATPase 12)
- PSMD11 (proteasome 26S subunit, non-ATPase 11)
- PSMD7 (proteasome 26S subunit, non-ATPase 7)
- PSMB3 (proteasome 20S subunit beta 3)
- PSMB4 (proteasome 20S subunit beta 4)
- PSMB6 (proteasome 20S subunit beta 6)
- PSMB7 (proteasome 20S subunit beta 7)
- PSMA6 (proteasome 20S subunit alpha 6)
- PSMA8 (proteasome 20S subunit alpha 8)
- PSMA5 (proteasome 20S subunit alpha 5)
- PSMB10 (proteasome 20S subunit beta 10)
- PSMA7 (proteasome 20S subunit alpha 7)
- PSMA1 (proteasome 20S subunit alpha 1)
- PSMA2 (proteasome 20S subunit alpha 2)
- PSMA3 (proteasome 20S subunit alpha 3)
- PSMB11 (proteasome subunit beta 11)
- PSMD4 (proteasome 26S subunit ubiquitin receptor, non-ATPase 4)
- PSMA4 (proteasome 20S subunit alpha 4)
- PSMB9 (proteasome 20S subunit beta 9)
- PSMB8 (proteasome 20S subunit beta 8)
- PSMD14 (proteasome 26S subunit, non-ATPase 14)

Gene set: IXAZOMIB CITRATE
Link: https://dgidb.org/results?searchType=drug&searchTerms=IXAZOMIB CITRATE
